# beta-1,3-galactosyl-O-glycosyl-glycoprotein beta-1,6-N-acetylglucosaminyltransferase activity

Organism: Gallus gallus
Source: Gene Ontology annotations
Aspect: molecular function
Evidence codes: IBA biological aspect of ancestor; IEA electronic annotation

Catalysis of the reaction: UDP-N-acetyl-D-glucosamine + beta-D-galactosyl-(1->3)-N-acetyl-D-galactosaminyl-R = UDP + beta-D-galactosyl-(1->3)-[N-acetyl-beta-D-glucosaminyl-(1->6)]-N-acetyl-D-galactosaminyl-R. This reaction is the addition of N-acetyl-alpha-D-glucosamine to the core 1 structure of O-glycans forming core 2.

Genes annotated directly (2):
- A0A8V1A1P7: enables, IEA
- GCNT1 (glucosaminyl (N-acetyl) transferase 1): enables, IBA; IEA

Identifier: GO:0003829
Parent terms: is a acetylglucosaminyltransferase activity; is a catalytic activity, acting on a glycoprotein
